Downstream signaling of activated FGFR4
Rattus norvegicus, Reactome, Enrichment Map gene sets

Identifier: R-RNO-5654716.1
Note: members projected from human orthologs

Genes (27):
Fgf1, Fgf16, Fgf17, Fgf18, Fgf19, Fgf2, Fgf20, Fgf23, Fgf4, Fgf6, Fgf8, Fgf9, Fgfr4, Frs2, Frs3, Gab1, Grb2, Hras, Klb, Kras, Nras, Pik3ca, Pik3r1, Plcg1, Ptpn11,
Shc1, Sos1
